Erythroid Progenitors 8 Paul Et Al. 2015
Homo sapiens, Enrichr library MAGNET 2023

Set type: genes differentially expressed in disease samples or models against controls
Resource: https://magnet-winterlab.herokuapp.com/

Genes (191):
ITGA6, TACC2, CALM2, PCM1, FUBP1, MDN1, NPL, FLI1, MEIS1, GP5, GALNT1, BCL2L1, CLU, NUSAP1, NCKAP1, MPL, DAPP1, PUM1, ARHGEF40, HNRNPM, PDE5A, CELF2, POLR2E, THRAP3, VWF,
RSU1, PDCD4, ENDOD1, ITGB3, CCND2, MYCN, HOMER3, CKAP2L, PF4, CNBP, ADCY6, GP9, XKR8, ZFHX3, CHD4, LONP2, CISH, LUC7L3, CCNB2, C1GALT1, ANP32B, DLG3, TSN, EIF3C, TUBA8,
MAPK6, ITGAL, TAOK3, RAP1B, G3BP2, ANGPT1, ABCE1, MKI67, KALRN, PBX1, GBX2, MEF2C, CITED2, RNF180, ATAD5, DDX3X, SON, CLINT1, TAF1, FNBP4, KPNB1, RIPK3, TIE1, HP1BP3, NRIP1,
FAM156A, NAB1, PPIC, CIT, SORBS3, HNRNPK, NCAPD2, TSPYL3, PLEK, NPM2, GABARAPL1, LY6D, H3-3A, PSIP1, PTPN11, TGFB1, USP40, CENPF, PRPF8, DDX27, NOL7, PTGS1, BUB3, PRKCQ, FLNB,
DEF6, MAGOH, SRRM2, RGS18, PCNT, EIF3A, DST, ITGA2B, STAT5A, GALNT2, NUPR1, NOC3L, GPBP1, ATMIN, LDHA, FERMT3, AGGF1, IWS1, CTDSPL, ANP32A, SRGAP2, IFITM3, RAB27B, RABGAP1L, PTGER3,
DOCK1, IPO4, PRKCE, HMGN3, TGFBR3, PSAT1, SNX9, F2R, LMO2, TRIP6, LIMS1, ZMYND8, NUCKS1, BMP2K, SGCB, RBPMS, CTTN, ELF1, ARL6IP1, NEIL3, LAT, EXOC3L2, KIF2A, DDAH2, SMC4,
RTKN, SSRP1, MYCBP2, TPX2, CDCA8, TRIP10, MAPK14, IL12A, NCOA3, ATRX, SYK, KIF4A, ATP11A, PTTG1IP, AKAP9, SELP, UBR7, RUNX2, SF3B1, LUC7L2, XRCC6, FAM43A, DUSP3, NEDD4, ELOVL7,
LDAF1, GMPR, QDPR, EHD3, CD9, ACHE, PRKAR2B, RBP1, TRIM47, TLE6, REEP2, SCARF1, RSL1D1, H1-0, AKT1, STAU2
